SHPRH
Homo sapiens, miEAA, NPInter mature

microRNAs (25):
hsa-miR-1-3p, hsa-miR-1237-3p, hsa-miR-1323, hsa-miR-138-1-3p, hsa-miR-15b-3p, hsa-miR-181c-3p, hsa-miR-197-3p, hsa-miR-200b-3p, hsa-miR-200c-3p, hsa-miR-216a-3p, hsa-miR-411-3p, hsa-miR-429, hsa-miR-495-3p, hsa-miR-518a-3p, hsa-miR-527, hsa-miR-548a-3p, hsa-miR-548e-3p, hsa-miR-548f-3p, hsa-miR-548k, hsa-miR-548o-3p, hsa-miR-570-3p, hsa-miR-576-3p, hsa-miR-607, hsa-miR-656-3p, hsa-miR-96-3p
